Organism: Homo sapiens
Source: DSigDB
Evidence: Therapeutic Target Database

Inhibitor (4):
ADORA3 OPRM1 SLC6A3 SLC6A4

Compound: GBR 12909 dihydrochloride
